Organism: Homo sapiens
Source: Harmonizome dataset DisGeNET Gene-Disease Associations
Set type: disease
Association: gene-disease associations curated from genetic association studies
Measurement: genetic association by data aggregation from genome-wide association and other genetic association studies

Genes (15):
- AKT1 (AKT serine/threonine kinase 1)
- ALAD (aminolevulinate dehydratase)
- BAP1 (BRCA1 associated deubiquitinase 1)
- CST3 (cystatin C)
- CSTB (cystatin B)
- CTSL (cathepsin L)
- EGFR (epidermal growth factor receptor)
- HES1 (hes family bHLH transcription factor 1)
- MLLT10 (MLLT10 histone lysine methyltransferase DOT1L cofactor)
- NF2 (NF2, moesin-ezrin-radixin like (MERLIN) tumor suppressor)
- PGR (progesterone receptor)
- PTEN (phosphatase and tensin homolog)
- SMO (smoothened, frizzled class receptor)
- SST (somatostatin)
- TERT (telomerase reverse transcriptase)

Set: Meningothelial Meningioma
Link: https://www.disgenet.org/browser/0/1/0/C0334605
